Relations of Homo sapiens TNNT2 in MSigDB transcription factor motif sets, through Pathway Commons

TNNT2 has its expression controlled by GCM1; MAZ; MEF2A; MYOD1; REPIN1; RUNX1; TCF12; TEAD1; TFAP4; UBP1.